Organism: Aspergillus nidulans FGSC A4
Source: Gene Ontology annotations
Aspect: molecular function
Evidence codes: IEA electronic annotation

Genes annotated directly (1):
- ANIA_05731: enables, IEA

GO term: FMN reductase (NADPH) activity
Catalysis of the reaction: FMNH2 + NADP+ = FMN + NADPH + 2 H+.
Identifier: GO:0052873
Synonyms: NADPH dehydrogenase (FMN) activity
Parent terms: is a FMN reductase [NAD(P)H] activity
